Organism: Canis lupus familiaris
Source: Gene Ontology annotations
Aspect: biological process
Evidence codes: IBA biological aspect of ancestor; IEA electronic annotation; ISS sequence or structural similarity

Genes annotated directly (3):
- TERT (telomerase reverse transcriptase): involved in, IBA; IEA; ISS
- RAD50 (RAD50 double strand break repair protein): involved in, IBA; IEA
- TERF1 (telomeric repeat binding factor 1): involved in, IBA; IEA

Genes annotated directly: involved in, IEA (7):
HMBOX1, NHP2, ACD, WRAP53, DKC1, TEP1, XRCC5

Complexes and other annotated entities (1):
- familiaris (dog) lncRNA (ENSCAFG00040010565.1): involved in, IEA

GO term: telomere maintenance via telomerase
The maintenance of proper telomeric length by the addition of telomeric repeats by telomerase.
Identifier: GO:0007004
Synonyms: telomerase-dependent telomere maintenance
Parent terms: is a RNA-templated DNA biosynthetic process; is a telomere maintenance via telomere lengthening
